Organism: Homo sapiens
Source: ChEA3 tissue library, urinary
Content: genes co-expressed with the factor in samples of this tissue

Co-expressed genes (300):
RP11-229P13.2, AC110926.4, CRIPTO3, DZANK1, TSPAN10, AL360294.1, AC005176.2, IDO2, FUT2BP, SPATA31C1, ZBTB8A, PLA2G2C, C9orf85, GABPB2, PMCHL1, IZUMO1, SLC36A3, ZNF713, ARHGAP42P4, YWHAQP5, RP11-333E13.4, ZBTB25, ZNF7, CHST12, PDILT,
DAPK2, AC009967.3, RPS6P20, EIF3EP2, PLCXD1, SPRYD4, YIPF4, TYW5, ZNF766, EXD1, PNLIPP1, STMND1, AP006285.1, AP006285.2, CA5A, AC010287.1, ZNF382, RP5-859M6.1, METTL2B, FBXO43, SLC35E3, TSLIG1, IZUMO2, KLK10, MYL10,
AC111200.2, RP11-606M12.1, GMEB1, TMEM68, COX6B2, C17orf75, ZNF101, NPAP1P3, RP11-286N22.8, FCAR, FAM131A, KCNK6, LRRC36, RP11-347J14.4, RSPH10B2, BCAS4, MORN3, AC105339.1, MTND2P12, TNFRSF9, RP11-820K3.3, AP1M1, C15orf40, IAPP, ZNF383,
ISLR2, PRR27, RP5-961K14.2, CYB561A3, DNAJC5B, TRPC5, DUSP28, NBR2, RP11-1016B18.1, FANCD2OS, UBE2L5, PSPN, PCDH11X, TBXA2R, ORAI2, GATAD1, COX18, CA14, SPACA7, GFI1B, GATD1, RP11-266I3.1, HEATR9, FAM177A1, ATCAY,
MYOZ3, IL40, FBXL20, RPP14, TMC1, GREB1, KLHL33, POMT2, AMD1P4, HMGB1P39, TERB2, ZNF599, PRXL2C, HAMP, UBE2V2, C2orf80, AGO3, EFCAB11, ITGA2B, AACS, OPA3, TCEANC, RP11-34P1.1, DRAXIN, AC068044.1,
ZDHHC24, RP11-77H9.1, LAT2, OR1AB1P, NOTO, ARPIN, KIAA1958, CFAP300, MAGEB10, TLCD2, NPAP1P2, PBOV1, ARHGAP42P5, ZNF789, DNAAF6, NANOGP1, DAND5, TRIM73, PEX26, C3orf70, ANKLE2, DRC8, GCNA, EPB41L4A, VENTXP4,
AC092933.4, HSCB, HIF1AN, ZNF445, ADGRD2, STKLD1, ESCO1, ZNF136, LY6G5C, FCRL2, PCBD2, APOF, CYP4F30P, MTPAP, TRIM59, MRLN, CA6, RPL7AP65, RP11-449H3.1, WDR73, TSLIG3C, SNRPD1, FCF1, TRAPPC5, PRAM1,
NOL9, RP11-1348G14.1, AC108925.1, CCDC38, APOBEC3A, RP11-597G23.1, XXBAC-BCX105G6.12, AC006509.7, IRGQ, AC007325.1, RP11-791G16.2, TRAPPC2, RPS20P22, ZNF639, TSSC2, CRX, VTI1A, AC016712.1, GPR12, RP11-444E17.6, LRIG2, ING5, P2RX5-TAX1BP3, RP11-648O15.1, ZSCAN2,
ZNF431, MILR1, ATP6V0A2, HEMK1, RAD51D, MTND4P30, GPN2, ZBTB8B, MARCHF9, CTD-2245F17.3, ABCB9, TLCD3B, ST3GAL2, BRDT, CEP19, PCDHA10, GNG4, TMPRSS7, TVP23C, MTND1P10, MDM4, RP11-44D5.1, CABP4, GTF2IP11, AKR1D1,
TRIM72, HMGB1P8, SMAD2, ZNF891, GCM1, PSMD9, ARL5C, HMGB3P21, ZNF557, BEND2, ZFR2, ZNF70, TMEM67, DFFB, ASB18, WDR31, PADI4, SPATA21, TM2D1, PSTK, FBXO48, ART3, RPS27L, RPL30P11, NT5DC3,
ZNF829, FAM153CP, AL354828.2, KRT8P29, TMEM145, NLRP12, RP11-44F14.1, MAST1, CSF2RA, ZNF90P3, DDX17, PANO1, DPH6, RP4-675G8.3, RPL21P135, AP5S1, AL354828.1, AC074019.2, C1orf167, RBM23, TTLL10, LGSN, LY6G5B, TAF8, RP11-483G21.3,
SETDB2, FLJ42102, TAS2R3, FAM227A, CCL16, MTCO1P15, COG8, MPV17L, AC083899.1, USHBP1, PLA2G4C, AC073551.1, PIF1, RILPL1, HINFP, TMEM239, CTRC, TMEM192, FTLP10, BPIFB5P, EPHA10, LINC02210, RP11-270M14.1, SLC5A5, CTD-3105H18.14

Transcription factor: NANOG (Nanog homeobox)
